# recurrent muscle twitches (symptom)

Organism: Homo sapiens
Source: DisGeNET, all sources
Class: Sign or Symptom

Score 0.1 to 0.3 (2):
SMARCA2, PHIP

Score below 0.1, mostly text-mined (24):
- CD44 (CD44 molecule (IN blood group))
- PROM1 (prominin 1)
- CD24 (CD24 molecule)
- ALDH1A1 (aldehyde dehydrogenase 1 family member A1)
- ATP7B (ATPase copper transporting beta)
- BRCA1 (BRCA1 DNA repair associated)
- ECT2 (epithelial cell transforming 2)
- EZH2 (enhancer of zeste 2 polycomb repressive complex 2 subunit)
- F10 (coagulation factor X)
- KCNE1 (potassium voltage-gated channel subfamily E regulatory subunit 1)
- NFATC2 (nuclear factor of activated T cells 2)
- NOS2 (nitric oxide synthase 2)
- PPARG (peroxisome proliferator activated receptor gamma)
- PRKCI (protein kinase C iota)
- MAP2K7 (mitogen-activated protein kinase kinase 7)
- SIX1 (SIX homeobox 1)
- STAT3 (signal transducer and activator of transcription 3)
- VIM (vimentin)
- BECN1 (beclin 1)
- SQSTM1 (sequestosome 1)
- HCN4 (hyperpolarization activated cyclic nucleotide gated potassium channel 4)
- GNA13 (G protein subunit alpha 13)
- PNKD (PNKD metallo-beta-lactamase domain containing)
- TPH2 (tryptophan hydroxylase 2)

UMLS: C2169806
